RNA methylation variant
Caenorhabditis elegans, WormBase phenotype annotations

Variations in the processes that incorporate methyl groups to one or more bases within RNA, compared to control.

Identifier: WBPhenotype:0002466
Parent terms: is a RNA metabolism variant

Genes whose perturbation gives this phenotype (5):
- nsun-1 (26S rRNA (cytosine-C(5))-methyltransferase nsun-1): (RNAi) WBPaper00060738
- nsun-5 (26S rRNA (cytosine-C(5))-methyltransferase nsun-5): (allele) WBPaper00046466
- rrp-8 (Ribosomal RNA-processing protein 8): (RNAi) WBPaper00053637
- W07E6.5 (G_PROTEIN_RECEP_F2_4 domain-containing protein): (RNAi) WBPaper00060738
- Y92H12BL.1 (TRAM domain-containing protein;Threonylcarbamoyladenosine tRNA methylthiotransferase): (RNAi) WBPaper00053637
